Bilateria
Mus musculus, miEAA, MirGeneDB node family precursor

microRNAs (71):
mmu-let-7a-1 mmu-let-7a-2 mmu-let-7b mmu-let-7c-1 mmu-let-7c-2 mmu-let-7d mmu-let-7e mmu-let-7f-1 mmu-let-7f-2 mmu-let-7g mmu-let-7i mmu-mir-124-1 mmu-mir-124-2 mmu-mir-124-3 mmu-mir-133a-1 mmu-mir-133a-2 mmu-mir-133b mmu-mir-137 mmu-mir-141 mmu-mir-153 mmu-mir-182 mmu-mir-183 mmu-mir-184 mmu-mir-190a mmu-mir-190b
mmu-mir-193a mmu-mir-193b mmu-mir-1a-1 mmu-mir-1a-2 mmu-mir-200a mmu-mir-200b mmu-mir-200c mmu-mir-206 mmu-mir-210 mmu-mir-216a mmu-mir-216b mmu-mir-219a-1 mmu-mir-219a-2 mmu-mir-219b mmu-mir-219c mmu-mir-22 mmu-mir-25 mmu-mir-29a mmu-mir-29b-1 mmu-mir-29b-2 mmu-mir-29c mmu-mir-31 mmu-mir-33 mmu-mir-34a mmu-mir-34b
mmu-mir-34c mmu-mir-363 mmu-mir-365-1 mmu-mir-365-2 mmu-mir-367 mmu-mir-375 mmu-mir-429 mmu-mir-449a mmu-mir-449b mmu-mir-449c mmu-mir-7a-1 mmu-mir-7a-2 mmu-mir-7b mmu-mir-9-1 mmu-mir-9-2 mmu-mir-9-3 mmu-mir-92a-1 mmu-mir-92a-2 mmu-mir-92b mmu-mir-96 mmu-mir-98
